# multivesicular body membrane

Organism: Homo sapiens
Source: Gene Ontology annotations
Aspect: cellular component
Evidence codes: HDA high-throughput direct assay; IDA direct assay; IEA electronic annotation; ISS sequence or structural similarity; NAS non-traceable author statement

The lipid bilayer surrounding a multivesicular body.

Genes annotated directly (21):
- CHMP5 (charged multivesicular body protein 5): located in, IDA PMID:16554368; IEA
- CD63 (CD63 molecule): located in, HDA (part of B cell) PMID:12519789; IDA PMID:26280656
- CHMP3 (charged multivesicular body protein 3): located in, IDA PMID:16554368; IEA
- CHMP6 (charged multivesicular body protein 6): located in, IDA PMID:16554368; IEA
- ATP13A2 (ATPase cation transporting 13A2): located in, NAS PMID:24603074; IEA
- SLC9A8 (solute carrier family 9 member A8): located in, IDA PMID:20719963; IEA
- LAPTM4B (lysosomal protein transmembrane 4 beta): located in, IDA PMID:25588945; IDA PMID:26280656; IEA
- CHMP1A (charged multivesicular body protein 1A): located in, IDA PMID:16554368; IEA
- NSG2 (neuronal vesicle trafficking associated 2): located in, ISS; IEA
- RAB27B (RAB27B, member RAS oncogene family): located in, IDA PMID:19966785; IEA
- CHMP4C (charged multivesicular body protein 4C): located in, IDA PMID:16554368; IEA
- CHMP7 (charged multivesicular body protein 7): located in, IDA PMID:16554368; IEA
- ABCB6 (ATP binding cassette subfamily B member 6 (LAN blood group)): located in, IDA PMID:25627919; IEA
- CHMP1B (charged multivesicular body protein 1B): located in, IDA PMID:16554368; IEA
- PMEL (premelanosome protein): located in, IDA PMID:11694580
- CHMP4B (charged multivesicular body protein 4B): located in, IDA PMID:16554368; IEA
- CHMP2B (charged multivesicular body protein 2B): located in, IDA PMID:16554368; IEA
- RAB27A (RAB27A, member RAS oncogene family): located in, IDA PMID:19966785; IEA
- TMEM9 (transmembrane protein 9): located in, IDA PMID:30374053; IEA
- CHMP2A (charged multivesicular body protein 2A): located in, IDA PMID:16554368; IEA
- CHMP4A (charged multivesicular body protein 4A): located in, IDA PMID:16554368; IEA

Genes annotated directly: located in, IEA (8):
- ABCA3 (ATP binding cassette subfamily A member 3)
- CD300LG (CD300 molecule like family member g)
- CHMP4BP1 (charged multivesicular body protein 4B pseudogene 1)
- GIMAP5 (GTPase, IMAP family member 5)
- HGS (hepatocyte growth factor-regulated tyrosine kinase substrate)
- NDFIP2 (Nedd4 family interacting protein 2)
- NSG1 (neuronal vesicle trafficking associated 1)
- SORL1 (sortilin related receptor 1)

Complexes and other annotated entities (1):
- ESCRT-III complex: located in, IDA PMID:16554368

Identifier: GO:0032585
Synonyms: multivesicular endosome membrane; MVB membrane; MVE membrane
Parent terms: is a late endosome membrane; part of multivesicular body
